Organism: Homo sapiens
Source: Probes & Drugs

Targets (4):
- CTSB (cathepsin B): covalent
- CTSK (cathepsin K): covalent; biochemical pActivity 5.6
- CTSL (cathepsin L): covalent
- CTSS (cathepsin S): covalent; biochemical pActivity 6.1

Compound: PD224631
